Gene list: PMC5466984-Table 2.XLSX-ATB-HC-UP-Unnamed 1
Species: Homo sapiens
Database: Enrichr library Rummagene signatures
Study: PMC5466984
Set type: gene sets mined from supplementary tables of open-access papers
Resource: https://rummagene.com/

Labelled up (516):
CLK1, REV3L, OSBPL6, CKAP5, FAR1, TGFBR3, RELN, ABRAXAS2, TSEN15, HNRNPA1L3, CDK14, DYNC1I2, ALDH1L2, EIF2S3, ME2, LCA5L, MDH1B, CAB39L, FZD3, SUPT20H, ZNF112, CLK4, ZNF284, VTCN1, LACTB,
YLPM1, CLU, TNKS, GYG1, SPATA6, KNSTRN, LIAS, EIF2AK2, AGTR1, FIGN, DENND6A, STXBP5L, CFAP221, PPHLN1, FAM133A, DTHD1, FIGNL1, THADA, UQCRC2, TSLIG3B, LEKR1, UVRAG, ZNF728, TNFRSF19, UMOD,
IL31RA, SCN2A, RTRAF, GPR65, MRPL15, COL19A1, PANK3, PRB3, LRIG3, SLC17A2, CP, CLASP2, ZBTB21, CDC23, YAE1, MGA, HYAL4, SH3RF1, RAD51B, CENPF, ZNF716, FRAS1, TMEM14B, RNF6, AKR1C2,
ZNF117, SEMA5A, RASL11B, DNAJB14, ARHGAP29, FAM47E-STBD1, ADH1A, GPR149, OR10A6, RCN2, MBIP, BLTP1, HSPH1, TPD52L3, FAM161A, CD200R1L, ADH1C, RAB29, ATP13A4, ARMC3, ULK4, PRPF39, SNX31, POSTN, IMPG2,
CTNND2, KNTC1, CER1, MGAT4A, LDAH, IL36R, MATN3, PHEX, KANSL2, GCNT4, TDRD7, HNRNPA1L2, MRPL35, CCKAR, TRMT5, ZNG1B, ACP3, EPHX4, ZNG1E, EFCAB7, TMEM98, FAM133B, FAM216B, AKR1C3, PSMD12,
ZNG1C, TDRD3, MS4A1, ELOVL6, LTN1, BTBD7, RNF7, COPS3, CRB1, NOL11, TLK2, LRRC7, LRRIQ3, TMEM14DP, OR7C2, KRTAP24-1, COL11A1, CXADR, SUCLA2, ZNF418, NUP37, ADH1B, CAPZA3, IL17RB, TTC27,
CYP2C18, IL5RA, ZNF718, DPP10, RBP4, TMEM14EP, SCYL2, ZNF333, SERPINB7, RBM46, CNTRL, TAF1D, DNAJC10, MTHFD2L, VPS26A, DPH3P1, OR52E2, ZNF595, WDFY2, ADGRA3, ACSL4, METTL6, DTWD2, ACADSB, HGF,
OR4K1, CLPX, UBXN2B, PRB2, OMA1, REXO2, EIF3E, RBM11, HOATZ, GNPDA2, VEZT, SCGB3A2, ALG6, NR1H4, DDX59, TIA1, MFAP1, DCC, PDLIM5, ITGA1, NIPAL2, SMARCAD1, MMS22L, EIF2B3, SRSF7,
CLDN1, HTR2A, STRBP, SESTD1, CNN3, TPR, SLC25A32, CPA5, LRP8, DMGDH, CD180, CACNB4, SLC41A2, API5, PRKX, COPS8, SPAM1, SLC7A13, ORC3, GLRA3, LARP1B, RABGAP1, CDCA7, POLD3, POLE2,
PANK1, OR9G1, FMO1, MED14, PRB4, EYA1, NAIP, CYP2C9, SMIM15, NAA25, TNFSF18, SUCLG1, SRD5A3, VWC2L, ARHGEF38, ILDR2, TIMM9, PRLR, CASR, SLC12A2, PEX2, GPD2, TMEM64, ANKRD10, F3,
BTAF1, PKP2, CDK1, MTMR2, CFHR3, LCA5, APELA, AKR1C4, RALGPS2, POC5, TAF1B, IFI44L, DIP2B, KLHL7, LMLN, CEP128, CPNE4, CCNB1, NOP58, STK33, TMEM207, HERC1, KLRD1, PKIA, OR4K5,
OGN, TRPM1, ZNF732, ZNF880, TIGD2, MCOLN3, TEAD1, G2E3, VSTM5, LRRC34, ERCC8, USP53, INPP4B, RALGAPB, DCBLD1, SLC24A5, PPA1, GK2, CSMD3, PAG1, ZNG1A, TAFA4, PRKY, ANXA13, ZNF90,
FASTKD3, BTBD10, OR2K2, MTM1, RCAN2, ADAM23, CCDC93, LUZP2, EXT2, TMEM182, SNRPG, OR7C1, PRH1, CCN2, THOC1, NRK, IER3IP1, HECTD1, FAM47E, GNRH1, DPH3, BNIP2, OR5I1, ADSL, USP48,
TSTD2, TP63, PRB1, RCL1, DYNC2H1, SGIP1, GABRA2, STK38L, GALNT13, PM20D1, NVL, CYP26A1, H2AZ2, HELLS, NOL8, WBP2NL, ZNG1F, DDIAS, FGF7, SPATA9, WFDC2, LRRN3, HARS2, PWP1, IGSF5,
ANAPC4, MTMR10, SGPL1, CACNA2D1, ZNF490, CFAP91, PIBF1, RACGAP1, KRR1, SLC4A4, RAD51AP1, KPNA2, TAGLN3, ESRRG, GDAP2, KCNJ16, KLF12, TMEM14C, ADGRG6, PDE11A, RFC5, PLCZ1, TARDBP, TTC29, ZNF45,
PARD3, ENPP6, ACOX2, ETV1, OR2L13, KCNS3, DDX18, WDR19, MFAP5, RWDD3, NLN, ZNF518B, BDH2, SLC16A7, SYDE2, ZNF708, TRHDE, AKR1C1, ZNF726, SLC36A4, ANP32D, TMPRSS6, MLLT3, UTP20, SLC9B1,
CHL1, TATDN3, CARMIL1, MRPL3, PRH2, CCT2, CYP2C19, VIT, SAXO6, CALU, DCTN5, NAPB, ZNF136, SMIM14, DEFB119, IL1R2, RABGGTB, SRP72, HNRNPA1, KCTD6, ZNF670, VPS50, SCN1A, EIF2S3B, PSMD5,
ABCB4, SCIN, PIWIL1, XPO7, NTS, CACNB2, OAT, DYNC2LI1, MCTS1, SMYD1, P3H2, CNKSR2, PLSCR4, DBT, KANSL1L, MED6, VAT1L, CD69, RAD54B, SNRPGP15, TPK1, PSMC4, GPR85, HMGCR, HOOK3,
SC5D, RNF212B, SSB, GIN1, COG6, AASDH, MYO1B, MRPL42, PRKAB2, LPAR3, ITGB6, TMEM100, MID1, CLEC2D, SLC2A2, CCDC14, SLC25A12, RHOBTB1, OR4D1, PPARGC1A, RAB30, GDE1, ZNF221, CEP57, SPINK7,
TMEM237, TYW5, BIRC6, VCAM1, SRSF12, HMMR, VPS45, TYW3, SLC10A7, MMRN1, LMO7, MTBP, REPS1, HAPLN1, EIF4E1B, GAS2L3, SLC4A7, USP9X, LRRIQ1, OR5B3, SHPRH, ENO4, ATM, LIPH, IL23R,
COL1A2, PLPPR1, DPH6, MAEL, DOP1A, IFT22, CFHR4, BTBD3, ZFP2, RC3H1, NOVA1, ZNF124, GDAP1, CD200R1, EEF1AKMT1, SETD2
